secretory granule organization
Homo sapiens, Harmonizome dataset GO Biological Process Annotations 2023

A process that is carried out at the cellular level which results in the assembly, arrangement of constituent parts, or disassembly of a secretory granule. A secretory granule is a small subcellular vesicle, surrounded by a membrane, that is formed from the Golgi apparatus and contains a highly concentrated protein destined for secretion. (Gene Ontology, GO_0033363)

Link: http://amigo.geneontology.org/amigo/term/GO_0033363
Set type: biological process
Association: gene-biological process associations from curated gene annotations
Measurement: association by literature curation

Genes (26):
ABCA1, AP1B1, AP1G1, AP1M1, AP1S1, AP1S2, AP1S3, AP3B1, AP3D1, AP3M1, AP3S1, AP3S2, BLOC1S1, BLOC1S2, BLOC1S3, DTNBP1, F2R, F2RL3, HPS1, HPS3, HPS4, HPS5, HPS6, LYST, SRGN,
VPS33B
